Organism: Escherichia coli K-12
Source: Gene Ontology annotations
Aspect: biological process
Evidence codes: IEA electronic annotation

Genes annotated directly (2):
- tyrA: involved in, IEA
- pheA: involved in, IEA

Further genes annotated to more specific terms (11):
- aroA (3-phosphoshikimate 1-carboxyvinyltransferase)
- aroB (3-dehydroquinate synthase)
- aroC
- aroD (3-dehydroquinate dehydratase)
- aroE (shikimate dehydrogenase)
- aroF (3-deoxy-7-phosphoheptulonate synthase, Tyr-sensitive)
- aroG (3-deoxy-7-phosphoheptulonate synthase, Phe-sensitive)
- aroH (3-deoxy-7-phosphoheptulonate synthase, Trp-sensitive)
- aroK (shikimate kinase 1)
- aroL (shikimate kinase 2)
- ydiB (quinate/shikimate dehydrogenase)

GO term: chorismate metabolic process
The chemical reactions and pathways involving chorismate, the anion of (3R-trans)-3-((1-carboxyethenyl)oxy)-4-hydroxy-1,5-cyclohexadiene-1-carboxylic acid.
Identifier: GO:0046417
Synonyms: chorismate metabolism
Parent terms: is a dicarboxylic acid metabolic process
Child terms with annotated genes: chorismate biosynthetic process (11)
